Phenotype: Proximal renal tubular acidosis
Organism: Homo sapiens
Source: Human Phenotype Ontology gene annotations
A type of renal tubular acidosis characterized by a failure of the proximal tubular cells to reabsorb bicarbonate, leading to urinary bicarbonate wasting and subsequent acidemia.
Identifier: HP:0002049
Synonyms: Proximal tubular acidosis; Renal tubular acidosis, proximal; Renal tubular acidosis, type II
Parent terms: is a Renal tubular acidosis

Genes with this phenotype in their diseases (11):
- ALDOB (aldolase, fructose-bisphosphate B): hereditary fructose intolerance (OMIM:229600)
- CA2 (carbonic anhydrase 2): Osteopetrosis with renal tubular acidosis (ORPHA:2785, frequent)
- EHHADH (enoyl-CoA hydratase and 3-hydroxyacyl CoA dehydrogenase): Primary Fanconi renotubular syndrome (ORPHA:3337, very frequent)
- GATA3 (GATA binding protein 3): hypoparathyroidism-deafness-renal disease syndrome (OMIM:146255)
- GATM (glycine amidinotransferase): Primary Fanconi renotubular syndrome (ORPHA:3337, very frequent)
- NDUFAF6 (NADH:ubiquinone oxidoreductase complex assembly factor 6): Primary Fanconi renotubular syndrome (ORPHA:3337, very frequent)
- OCRL (OCRL inositol polyphosphate-5-phosphatase): Oculocerebrorenal syndrome of Lowe (ORPHA:534, very frequent); oculocerebrorenal syndrome (OMIM:309000)
- PC (pyruvate carboxylase): pyruvate carboxylase deficiency disease (OMIM:266150)
- SLC34A1 (solute carrier family 34 member 1): Primary Fanconi renotubular syndrome (ORPHA:3337, very frequent)
- SLC4A4 (solute carrier family 4 member 4): autosomal recessive proximal renal tubular acidosis (OMIM:604278, 3/3)
- UQCC2 (ubiquinol-cytochrome c reductase complex assembly factor 2): mitochondrial complex III deficiency nuclear type 7 (OMIM:615824, 1/1)
